proteasome-activating activity
Aspergillus nidulans FGSC A4, Gene Ontology annotations

Catalysis of the reaction: ATP + H2O = ADP + phosphate, which promotes unfolding of protein substrates, and channel opening of the core proteasome.

Identifier: GO:0036402
Synonyms: ATPase involved in positive regulation of proteasomal protein catabolic process; proteasomal ATPase activity; proteasome-activating ATPase activity
Parent terms: is a polypeptide conformation or assembly isomerase activity; is a ATP-dependent activity
Aspect: molecular function
Evidence codes: IBA biological aspect of ancestor; IEA electronic annotation

Genes annotated directly (1):
- ANIA_02213 (proteasome regulatory particle base subunit RPT2): enables, IBA; IEA

Genes annotated directly: enables, IBA (5):
- ANIA_04236 (proteasome regulatory particle base subunit RPT5)
- ANIA_06988 (proteasome regulatory particle base subunit RPT6)
- rpt1 (proteasome regulatory particle base subunit RPT1)
- rpt3 (proteasome regulatory particle base subunit rpt3)
- rpt4 (proteasome regulatory particle base subunit RPT4)
